Organism: Homo sapiens
Source: miEAA, miRWalk GO mature

microRNAs (14):
hsa-let-7b-5p hsa-miR-1-3p hsa-miR-106b-3p hsa-miR-142-5p hsa-miR-144-3p hsa-miR-153-3p hsa-miR-155-5p hsa-miR-200c-3p hsa-miR-22-3p hsa-miR-26b-5p hsa-miR-27a-3p hsa-miR-335-5p hsa-miR-342-3p hsa-miR-34a-5p

microRNA set: GO2000121 regulation of removal of superoxide radicals
